# histone H4K8 acetyltransferase activity (GO:0043996)

Organism: Mus musculus
Source: miEAA, GO Annotations indirect mature

microRNAs (16):
- mmu-miR-124-3p
- mmu-miR-136-5p
- mmu-miR-190a-5p
- mmu-miR-223-3p
- mmu-miR-297a-5p
- mmu-miR-340-5p
- mmu-miR-344d-3p
- mmu-miR-344e-3p
- mmu-miR-381-3p
- mmu-miR-410-3p
- mmu-miR-425-5p
- mmu-miR-466l-3p
- mmu-miR-467b-5p
- mmu-miR-467e-5p
- mmu-miR-467h
- mmu-miR-539-3p
